GO term: histone H2B C-terminal K residue ubiquitin ligase activity
Species: Homo sapiens
Database: Gene Ontology annotations
Description: Catalysis of the transfer of a ubiquitin molecule to a histone 2B at the conserved C-terminal lysine (K) residue. The last K residue is at position 119 in fission yeast, 123 in budding yeast, and 120 in mammals.
Identifier: GO:0140850
Synonyms: histone H2B conserved C-terminal lysine ubiquitin ligase activity; histone H2B-K120 ubiquitin ligase activity; histone H2BK120 ubiquitin ligase activity; histone ubiquitin ligase activity (H2B-K120 specific)
Parent terms: is a histone H2B ubiquitin ligase activity
Aspect: molecular function
Evidence codes: IDA direct assay; IEA electronic annotation; IMP mutant phenotype

Genes annotated directly (1):
- RNF20 (ring finger protein 20): enables, IMP PMID:16337599; IEA

Complexes and other annotated entities (1):
- BRE1 E3 ubiquitin ligase complex: enables, IDA PMID:16307923
